Structure: hindbrain (part 2 of 6)
Species: Danio rerio
Database: Alliance of Genome Resources curated wild-type expression
Description: The most posterior of the three principal regions of the brain. In mammals and birds the hindbrain is divided into a rostral metencephalon and a caudal myelencephalon. In zebrafish, with the exception of the cerebellum, the ventral remainder of the metencephalon can be separated only arbitrarily from the more caudal myelencephalic portion of the medulla oblongata and thus these are not distinguished here. From Neuroanatomy of the Zebrafish Brain.
Identifier: ZFA:0000029
Synonyms: rhombencephalon
Parent terms: is a anatomical entity; is a multi-tissue structure; part of brain
Child terms with annotated genes: cerebellum (726); fourth ventricle (44); medulla oblongata (344); rhombomere (526); floor plate rhombomere region (15); rhombic lip (20); hindbrain nucleus (203); hindbrain commissure (1); hindbrain interneuron (12); cerebellar plate (16)
Aspect: zebrafish anatomy
Further genes annotated only to more specific terms: 453

Genes expressed here, continued:
- ctslb: (Hatching:Long-pec, RNA-seq) PMID:41650465
- cul4a: (Hatching:Long-pec, RNA in situ) PMID:20223979
- cux2a: (Pharyngula:Prim-5, RNA in situ); (Segmentation:14-19 somites, RNA in situ); 2 more
- cux2b: (Hatching:Long-pec, RNA in situ) PMID:21937870; (Larval:Protruding-mouth, RNA in situ) PMID:21937870
- cxadr: (Pharyngula:Prim-15, RNA in situ); (Pharyngula:Prim-25, RNA in situ)
- cxcl11.1: (Pharyngula:Prim-15, RT-PCR) PMID:25573892
- cxcl11.3 (C-X-C motif chemokine ligand 11, tandem duplicate 3): (Pharyngula:Prim-15, RT-PCR) PMID:25573892
- cxcl11.4: (Pharyngula:Prim-15, RT-PCR) PMID:25573892
- cxcl11.5: (Pharyngula:Prim-15, RT-PCR) PMID:25573892
- cxcl11.8: (Pharyngula:Prim-15, RT-PCR) PMID:25573892
- cxcl12a: (Segmentation:14-19 somites, RNA in situ) PMID:22275004; (Pharyngula:Prim-5, RNA in situ) PMID:22275004
- cxcl12b: (Pharyngula:Prim-25, RNA in situ) PMID:21429983
- cxcl14: (Pharyngula:Prim-5, RNA in situ); (Hatching:Long-pec, RNA in situ); 3 more
- cxcr4b: (Segmentation:14-19 somites, RNA in situ); (Pharyngula:Prim-5, RNA in situ) PMID:25124741; 4 more
- cybb: (Pharyngula:Prim-25, RNA in situ) PMID:26662995; (Pharyngula:Prim-5, RNA in situ) PMID:26662995; 1 more
- cyfip2: (Larval:Protruding-mouth, immunohistochemistry) PMID:29669291
- cyp26b1: (Pharyngula:Prim-25, RNA in situ) PMID:18193022; (Segmentation:10-13 somites, RNA in situ) PMID:26056731; 2 more
- cyp26c1: (Pharyngula:Prim-15, RNA in situ) PMID:15979416; (Pharyngula:Prim-5, RNA in situ) PMID:15979416; 3 more
- cyp4t8: (Segmentation:14-19 somites, RNA in situ)
- dab1a: (Hatching:Long-pec, RNA in situ) PMID:16520940; (Hatching:Long-pec, RNA in situ) PMID:22364494; 2 more
- dab1b: (Pharyngula:Prim-5, RNA in situ) PMID:22364494; (Larval:Protruding-mouth, RNA in situ) PMID:22364494
- dacha: (Larval:Protruding-mouth, RNA in situ) PMID:11850192; (Hatching:Long-pec, RNA in situ) PMID:11850192; 1 more
- dachb (dachshund b): (Hatching:Long-pec, RNA in situ) PMID:11850192; (Pharyngula:Prim-5, RNA in situ) PMID:11850192
- dachc: (Larval:Protruding-mouth, RNA in situ) PMID:11850192
- dachd: (Pharyngula:High-pec, RNA in situ); (Pharyngula:Prim-25, RNA in situ); 5 more
- dact1: (Pharyngula:Prim-15, RNA in situ); (Pharyngula:Prim-25, RNA in situ); 2 more
- dact2: (Larval:Day 4, RNA in situ) PMID:31983425; (Larval:Protruding-mouth, RNA in situ) PMID:31983425
- dact3a: (Pharyngula:Prim-5, RNA in situ) PMID:25266145; (Hatching:Long-pec, RNA in situ) PMID:25266145; 1 more
- dact3b: (Pharyngula:Prim-5, RNA in situ) PMID:25266145; (Segmentation:14-19 somites, RNA in situ) PMID:25266145
- dag1: (Pharyngula:High-pec, RNA in situ); (Hatching:Long-pec, RNA in situ)
- dagla: (Hatching:Long-pec, RNA in situ) PMID:18378465
- dapl1b.1: (Pharyngula:Prim-5, RNA in situ); (Pharyngula:Prim-15, RNA in situ); 6 more
- dars1: (Pharyngula:Prim-5, RNA in situ) PMID:34872004; (Hatching:Long-pec, RNA in situ) PMID:34872004; 1 more
- dbh: (Larval:Day 4, RNA in situ) PMID:23754957
- dbx1a: (Hatching:Long-pec, RNA in situ); (Hatching:Long-pec, RNA in situ) PMID:15659486; 10 more
- dbx1b: (Pharyngula:Prim-5, RNA in situ); (Segmentation:14-19 somites, RNA in situ); 6 more
- dcaf7: (Segmentation:20-25 somites, RNA in situ) PMID:16759393
- dcbld1: (Pharyngula:High-pec, RNA in situ); (Hatching:Long-pec, RNA in situ)
- dcc: (Segmentation:14-19 somites, RNA in situ) PMID:16028271; (Pharyngula:Prim-15, RNA in situ) PMID:11677060; 4 more
- dclk2a: (Pharyngula:Prim-15, RNA in situ); (Pharyngula:Prim-5, RNA in situ); 6 more
- ddb2: (Pharyngula:Prim-15, RNA in situ); (Pharyngula:Prim-25, RNA in situ)
- ddit4: (Segmentation:14-19 somites, RNA in situ)
- degs1: (Larval:Day 5, RNA in situ) PMID:30620337
- dennd5b: (Segmentation:14-19 somites, RNA in situ) PMID:40996562; (Pharyngula:Prim-5, RNA in situ) PMID:40996562; 1 more
- depdc1: (Hatching:Long-pec, RNA in situ); (Pharyngula:High-pec, RNA in situ)
- depdc5: (Pharyngula:Prim-5, RNA in situ) PMID:29861134; (Hatching:Long-pec, RNA in situ) PMID:29861134; 2 more
- desi1a: (Segmentation:26+ somites, RNA in situ); (Segmentation:20-25 somites, RNA in situ); 1 more
- dhrs12la: (Larval:Day 4, immunohistochemistry) PMID:31702067; (Larval:Day 5, RNA in situ) PMID:19503091; 1 more
- dhrs9: (Pharyngula:Prim-25, RNA in situ) PMID:15967793; (Pharyngula:Prim-5, RNA in situ) PMID:15967793
- dicer1: (Pharyngula:Prim-15, RNA in situ) PMID:25662174; (Larval:Day 4, RNA in situ) PMID:25662174
- dio3a (iodothyronine deiodinase 3a): (Pharyngula:Prim-15, RNA in situ) PMID:25004091; (Hatching:Long-pec, RNA in situ) PMID:25004091
- dio3b: (Pharyngula:Prim-5, RNA in situ) PMID:25004091
- diras1a: (Pharyngula:Prim-5, RNA in situ) PMID:26635085; (Pharyngula:Prim-25, RNA in situ) PMID:26635085
- diras1b: (Hatching:Long-pec, RNA in situ) PMID:26635085; (Larval:Protruding-mouth, RNA in situ) PMID:26635085; 1 more
- disc1: (Hatching:Long-pec, RNA in situ) PMID:26405049; (Hatching:Long-pec, RNA in situ) PMID:18996920
- dkk3a: (Larval:Protruding-mouth, RNA in situ) PMID:21889616; (Hatching:Long-pec, RNA in situ) PMID:21889616
- dla: (Pharyngula:High-pec, RNA in situ); (Pharyngula:Prim-5, immunohistochemistry) PMID:19924821; 22 more
- dlb: (Hatching:Long-pec, RNA in situ); (Segmentation:20-25 somites, RNA in situ); 11 more
- dlc: (Segmentation:10-13 somites, RNA in situ) PMID:25179866; (Segmentation:10-13 somites, RNA in situ) PMID:17331493; 6 more
- dld: (Segmentation:10-13 somites, RNA in situ) PMID:9806913; (Segmentation:10-13 somites, RNA in situ) PMID:19056830; 6 more
- dlg2: (Larval:Protruding-mouth, RNA in situ) PMID:15660367
- dlg4b: (Hatching:Pec-fin, RNA in situ) PMID:15660367; (Larval:Protruding-mouth, RNA in situ) PMID:15660367
- dlgap5: (Hatching:Long-pec, RNA in situ); (Pharyngula:High-pec, RNA in situ)
- dll4: (Pharyngula:Prim-15, RNA in situ) PMID:31043432; (Pharyngula:Prim-25, RNA in situ) PMID:31043432
- dlx2a: (Segmentation:26+ somites, RT-PCR) PMID:31464029
- dmbx1a (diencephalon/mesencephalon homeobox 1a): (Hatching:Long-pec, RNA in situ) PMID:25873735; (Pharyngula:Prim-5, RNA in situ) PMID:40088134; 5 more
- dmbx1b: (Hatching:Long-pec, RNA in situ); (Pharyngula:High-pec, RNA in situ); 2 more
- dmrt1: (Larval:Protruding-mouth, RNA in situ) PMID:32357958
- dmrt3a: (Larval:Protruding-mouth, RNA in situ) PMID:32357958
- dmtn: (Pharyngula:Prim-25, RNA in situ); (Hatching:Long-pec, RNA in situ); 1 more
- dmxl2: (Pharyngula:Prim-15, RNA in situ); (Pharyngula:Prim-25, RNA in situ); 6 more
- dnaaf5 (dynein axonemal assembly factor 5): (Pharyngula:Prim-15, RNA in situ) PMID:42029186; (Segmentation:14-19 somites, RNA in situ) PMID:42029186; 1 more
- dnaaf9 (dynein axonemal assembly factor 9): (Pharyngula:Prim-5, RNA in situ) PMID:42029186; (Segmentation:14-19 somites, RNA in situ) PMID:42029186; 1 more
- dnai4: (Pharyngula:Prim-25, RNA in situ); (Segmentation:14-19 somites, RNA in situ); 4 more
- dnajb11: (Segmentation:20-25 somites, RNA in situ); (Segmentation:26+ somites, RNA in situ); 1 more
- dnajc2: (Pharyngula:Prim-15, immunohistochemistry) PMID:18060804
- dnajc5aa: (Segmentation:20-25 somites, RNA in situ); (Pharyngula:Prim-5, RNA in situ); 5 more
- dnajc6: (Pharyngula:Prim-5, RNA in situ) PMID:20082716
- dnm1a: (Pharyngula:Prim-5, RNA in situ) PMID:37031448; (Hatching:Long-pec, RNA in situ) PMID:37031448; 1 more
- dnmt1: (Pharyngula:Prim-25, RNA in situ); (Pharyngula:Prim-15, RNA in situ); 1 more
- dnttip2: (Pharyngula:Prim-5, RNA in situ); (Segmentation:26+ somites, RNA in situ); 1 more
- doc2a (double C2 domain alpha): (Hatching:Long-pec, RNA in situ) PMID:40597089; (Larval:Day 5, RNA in situ) PMID:40597089; 1 more
- doc2b: (Pharyngula:Prim-5, RNA in situ) PMID:40597089; (Larval:Day 5, RNA in situ) PMID:40597089; 1 more
- dot1l: (Hatching:Long-pec, RNA in situ) PMID:21103407
- dpm1 (dolichyl-phosphate mannosyltransferase subunit 1, catalytic): (Pharyngula:Prim-5, RNA in situ) PMID:27291147
- dpm2: (Pharyngula:Prim-5, RNA in situ) PMID:27291147
- dpm3: (Pharyngula:Prim-5, RNA in situ) PMID:27291147
- dpysl2b (dihydropyrimidinase like 2b): (Segmentation:14-19 somites, RNA in situ) PMID:15922676; (Hatching:Long-pec, RNA in situ) PMID:16168718; 6 more
- dpysl3: (Pharyngula:Prim-5, RNA in situ) PMID:15922676
- dpysl4: (Pharyngula:Prim-5, RNA in situ) PMID:15922676
- dpysl5a: (Segmentation:14-19 somites, RNA in situ) PMID:15922676; (Pharyngula:Prim-5, RNA in situ) PMID:15922676
- dpysl5b: (Pharyngula:Prim-5, RNA in situ) PMID:15922676
- draxina: (Pharyngula:Prim-5, RNA in situ) PMID:22265871; (Pharyngula:Prim-25, RNA in situ) PMID:22265871; 2 more
- drd2a: (Larval:Day 5, RNA in situ) PMID:15188433; (Pharyngula:Prim-5, RNA in situ) PMID:23285158
- drd2b: (Pharyngula:Prim-5, RNA in situ) PMID:23285158
- drd2l: (Hatching:Long-pec, RNA in situ) PMID:16339273
- drd3: (Hatching:Long-pec, RNA in situ) PMID:15188433
- drd4a: (Pharyngula:Prim-25, RNA in situ) PMID:16764679
- dre-mir-107: (Pharyngula:Prim-15, RNA in situ) PMID:25662174
- dre-mir-462: (Hatching:Long-pec, RNA in situ) PMID:26265472; (Pharyngula:Prim-5, RNA in situ) PMID:26265472
- dre-mir-731: (Hatching:Long-pec, RNA in situ) PMID:26265472; (Pharyngula:Prim-5, RNA in situ) PMID:26265472; 1 more
- drgx (dorsal root ganglia homeobox): (Pharyngula:Prim-25, RNA in situ) PMID:17045851; (Hatching:Long-pec, RNA in situ) PMID:17045851; 6 more
- dscama: (Larval:Protruding-mouth, RNA in situ) PMID:34136475; (Pharyngula:Prim-5, RNA in situ) PMID:34136475; 2 more
- dscamb: (Pharyngula:Prim-5, RNA in situ) PMID:34136475; (Larval:Protruding-mouth, RNA in situ) PMID:34136475; 2 more
- dtl: (Pharyngula:Prim-25, RNA in situ); (Pharyngula:Prim-15, RNA in situ)
- dtnba: (Segmentation:10-13 somites, RNA in situ) PMID:18042440
- dtx1: (Segmentation:14-19 somites, RNA in situ) PMID:26714454; (Larval:Protruding-mouth, RNA in situ) PMID:26714454; 2 more
- duox: (Pharyngula:Prim-25, RNA in situ) PMID:26662995; (Pharyngula:Prim-5, RNA in situ) PMID:26662995; 1 more
- dusp1: (Pharyngula:Prim-15, RNA in situ); (Segmentation:14-19 somites, RNA in situ); 6 more
- dusp2: (Pharyngula:Prim-15, RNA in situ); (Hatching:Long-pec, RNA in situ); 2 more
- dusp23a: (Segmentation:10-13 somites, RNA in situ) PMID:21787765
- dusp6 (dual specificity phosphatase 6): (Pharyngula:Prim-5, RNA in situ) PMID:23361036; (Adult, RNA in situ) PMID:18666124; 1 more
- dusp8a: (Segmentation:14-19 somites, RNA in situ)
- dynll2a (dynein, light chain, LC8-type 2a): (Segmentation:14-19 somites, RNA in situ)
- dyrk1aa: (Pharyngula:Prim-5, RNA in situ) PMID:31043432; (Hatching:Long-pec, RNA in situ) PMID:31043432; 2 more
- dyrk1ab: (Larval:Protruding-mouth, RNA in situ) PMID:31043432; (Hatching:Long-pec, RNA in situ) PMID:31043432; 2 more
- ebf1a: (Pharyngula:High-pec, RNA in situ); (Hatching:Long-pec, RNA in situ); 2 more
- ebf2: (Pharyngula:Prim-15, RNA in situ) PMID:21061380; (Segmentation:14-19 somites, RNA in situ) PMID:12091300; 2 more
- ebf3a (EBF transcription factor 3a): (Pharyngula:Prim-5, RNA in situ) PMID:21061380; (Hatching:Long-pec, RNA in situ) PMID:21061380; 1 more
- ece1: (Pharyngula:Prim-5, RNA in situ) PMID:28109039
- eef2l2: (Hatching:Long-pec, RNA in situ); (Pharyngula:Prim-25, RNA in situ); 2 more
- efemp2a: (Segmentation:14-19 somites, RNA in situ)
- efemp2b (EGF-like fibulin extracellular matrix protein 2b): (Segmentation:14-19 somites, RNA in situ)
- efhc1 (EF-hand domain containing 1): (Hatching:Long-pec, RNA in situ); (Pharyngula:High-pec, RNA in situ); 1 more
- efna1b: (Pharyngula:Prim-5, RNA in situ); (Segmentation:26+ somites, RNA in situ); 3 more
- efna2a: (Pharyngula:Prim-5, RNA in situ) PMID:17634100
- efna3b: (Pharyngula:High-pec, RNA in situ); (Hatching:Long-pec, RNA in situ)
- efna5b: (Pharyngula:Prim-5, RNA in situ) PMID:23361036
- efnb1: (Pharyngula:Prim-15, RNA in situ); (Hatching:Long-pec, RNA in situ); 6 more
- efnb2a: (Pharyngula:Prim-15, RNA in situ); (Pharyngula:Prim-25, RNA in situ); 3 more
- efnb3b: (Pharyngula:Prim-5, RNA in situ); (Pharyngula:Prim-5, RNA in situ) PMID:19553285; 6 more
- egfl6: (Segmentation:10-13 somites, RNA in situ) PMID:27780917; (Pharyngula:Prim-5, RNA in situ) PMID:27780917; 12 more
- egfra: (Larval:Day 5, RNA in situ) PMID:31763451
- egr1: (Larval:Protruding-mouth, RNA in situ); (Larval:Day 5, RNA in situ)
- egr2a: (Pharyngula:Prim-5, RNA in situ) PMID:19553285; (Segmentation:14-19 somites, RNA in situ) PMID:19553285
- egr2b: (Hatching:Long-pec, RNA in situ) PMID:15895365; (Hatching:Long-pec, RNA in situ); 25 more
- egr3: (Pharyngula:Prim-15, RNA in situ); (Pharyngula:Prim-25, RNA in situ)
- eif4e2: (Larval:Day 4, RNA in situ) PMID:30902983; (Larval:Protruding-mouth, RNA in situ) PMID:30902983; 1 more
- eif4g1b: (Segmentation:20-25 somites, RNA in situ); (Segmentation:14-19 somites, RNA in situ)
- ek1: (Pharyngula:Prim-25, RNA in situ); (Pharyngula:Prim-5, RNA in situ); 5 more
- elavl3 (ELAV like RNA binding protein 3): (Segmentation:14-19 somites, RNA in situ); (Pharyngula:Prim-5, RNA in situ) PMID:19705151; 5 more
- elf3: (Larval:Protruding-mouth, RNA in situ) PMID:36383615
- elfn1b (extracellular leucine rich repeat and fibronectin type III domain containing 1b): (Pharyngula:High-pec, RNA in situ); (Hatching:Long-pec, RNA in situ); 6 more
- elmo1: (Pharyngula:Prim-5, RNA in situ) PMID:20466982
- elmo2: (Hatching:Long-pec, RNA in situ) PMID:27476657; (Larval:Day 6, RNA in situ) PMID:27476657; 2 more
- elovl2: (Larval:Protruding-mouth, RNA in situ) PMID:33276584
- eml2: (Larval:Protruding-mouth, RNA in situ); (Pharyngula:Prim-15, RNA in situ); 3 more
- en1b: (Segmentation:20-25 somites, RNA in situ); (Pharyngula:High-pec, RNA in situ); 5 more
- en2a: (Pharyngula:Prim-5, RNA in situ) PMID:27050765
- enc3: (Pharyngula:Prim-25, RNA in situ); (Segmentation:14-19 somites, RNA in situ) PMID:23843192; 8 more
- endouc: (Pharyngula:Prim-25, RNA in situ) PMID:28610924; (Pharyngula:Prim-5, RNA in situ) PMID:28610924; 3 more
- eng (endoglin): (Hatching:Long-pec, RNA in situ) PMID:28530658
- eno1a: (Pharyngula:High-pec, RNA in situ); (Pharyngula:Prim-25, RNA in situ); 5 more
- eno2: (Pharyngula:Prim-15, RNA in situ); (Segmentation:20-25 somites, RNA in situ); 5 more
- entpd1: (Segmentation:14-19 somites, RNA in situ); (Pharyngula:Prim-25, RNA in situ); 3 more
- entpd3: (Pharyngula:Prim-15, RNA in situ) PMID:17868657
- epb41l5: (Pharyngula:Prim-15, RNA in situ) PMID:21262462
- epdr1: (Pharyngula:Prim-5, RNA in situ) PMID:27725766
- epha4a (eph receptor A4a): (Segmentation:20-25 somites, RNA in situ) PMID:16396911; (Segmentation:20-25 somites, RNA in situ); 10 more
- epha4b (eph receptor A4b): (Pharyngula:Prim-5, RNA in situ)
- ephb3a: (Segmentation:26+ somites, RNA in situ); (Hatching:Long-pec, RNA in situ); 6 more
- ephb4a: (Pharyngula:Prim-15, RNA in situ); (Segmentation:26+ somites, RNA in situ); 6 more
- ephb4b: (Segmentation:26+ somites, RNA in situ); (Pharyngula:Prim-5, RNA in situ); 1 more
- epoa: (Pharyngula:Prim-25, RNA in situ) PMID:17706649; (Larval:Day 4, RNA in situ) PMID:17706649; 7 more
- eprs1: (Larval:Day 4, RNA in situ) PMID:34872004; (Hatching:Long-pec, RNA in situ) PMID:34872004; 2 more
- eps8a: (Pharyngula:Prim-15, RNA in situ); (Pharyngula:Prim-25, RNA in situ)
- erbb4b (erb-b2 receptor tyrosine kinase 4b): (Larval:Day 4, RNA in situ) PMID:30165106; (Hatching:Long-pec, RNA in situ) PMID:30165106; 1 more
- esr2a: (Pharyngula:Prim-5, RNA in situ) PMID:21199655
- esrra: (Pharyngula:Prim-25, RNA in situ); (Pharyngula:Prim-15, RNA in situ)
- esrrb: (Pharyngula:High-pec, RNA in situ); (Segmentation:26+ somites, RNA in situ); 8 more
- esrrga: (Pharyngula:Prim-15, RNA in situ); (Hatching:Long-pec, RNA in situ); 8 more
- ets1: (Segmentation:10-13 somites, RNA in situ) PMID:21787765; (Segmentation:14-19 somites, RNA in situ)
- etv1: (Larval:Protruding-mouth, RNA in situ) PMID:16516559
- etv4: (Segmentation:10-13 somites, RNA in situ) PMID:34130286; (Segmentation:10-13 somites, RNA in situ) PMID:18454145
- etv5b: (Pharyngula:Prim-15, RNA in situ); (Pharyngula:Prim-5, RNA in situ); 5 more
- evla: (Segmentation:20-25 somites, RNA in situ); (Pharyngula:Prim-5, RNA in situ); 3 more
- evx1: (Segmentation:14-19 somites, RNA in situ); (Pharyngula:Prim-15, RNA in situ); 10 more
- ewsr1a: (Hatching:Long-pec, RNA in situ) PMID:30165106
- ewsr1b (EWS RNA-binding protein 1b): (Hatching:Long-pec, RNA in situ) PMID:30165106
- exoc3l2b: (Pharyngula:Prim-5, RNA in situ) PMID:20463035; (Pharyngula:Prim-25, RNA in situ) PMID:20463035; 5 more
- exosc6: (Segmentation:14-19 somites, RNA in situ)
- ext1a: (Segmentation:10-13 somites, RNA in situ) PMID:15614771
- ext1b: (Pharyngula:Prim-5, RNA in situ) PMID:15614771
- eya1: (Hatching:Long-pec, RNA in situ)
- eya2: (Segmentation:14-19 somites, RNA in situ)
- ezh2: (Larval:Protruding-mouth, RNA in situ) PMID:29985950
- f3b: (Larval:Day 5, RNA in situ) PMID:29658397; (Larval:Day 6, RNA in situ) PMID:29658397; 1 more
- fabp3: (Pharyngula:Prim-25, RNA in situ) PMID:17480210; (Segmentation:14-19 somites, RNA in situ) PMID:17480210; 1 more
- fabp7a: (Segmentation:14-19 somites, RNA in situ); (Pharyngula:Prim-15, RNA in situ); 6 more
- fadd (Fas associated via death domain): (Pharyngula:Prim-25, RNA in situ) PMID:17656375
- fam222aa: (Segmentation:20-25 somites, RNA in situ); (Pharyngula:Prim-15, RNA in situ); 3 more
- fam43a: (Pharyngula:Prim-15, RNA in situ); (Segmentation:20-25 somites, RNA in situ); 3 more
- fam49al: (Pharyngula:Prim-5, RNA in situ); (Segmentation:26+ somites, RNA in situ); 1 more
- fanca: (Segmentation:14-19 somites, RNA in situ) PMID:19101574
- farsa: (Larval:Protruding-mouth, RNA in situ) PMID:34872004; (Pharyngula:Prim-5, RNA in situ) PMID:34872004; 2 more
- fat2: (Adult, RNA in situ) PMID:27615194
- fbl: (Segmentation:20-25 somites, RNA in situ); (Segmentation:26+ somites, RNA in situ); 1 more
- fbrsl1: (Hatching:Long-pec, RNA in situ) PMID:28626003
- fbxl14b: (Pharyngula:Prim-5, RNA in situ) PMID:19439512
- fbxo25: (Hatching:Long-pec, RNA in situ); (Pharyngula:High-pec, RNA in situ)
- fbxo5: (Pharyngula:High-pec, RNA in situ); (Pharyngula:Prim-15, RNA in situ); 2 more
- fen1: (Hatching:Long-pec, RNA in situ); (Pharyngula:High-pec, RNA in situ)
- fev: (Hatching:Long-pec, RNA in situ) PMID:17304529; (Pharyngula:Prim-5, RNA in situ) PMID:17304529; 5 more
- fez1: (Segmentation:26+ somites, RNA in situ); (Segmentation:20-25 somites, RNA in situ); 1 more
- fgf13a: (Segmentation:20-25 somites, RNA in situ); (Segmentation:26+ somites, RNA in situ); 4 more
- fgf19: (Segmentation:20-25 somites, RNA in situ) PMID:16256099; (Segmentation:10-13 somites, RNA in situ) PMID:16256099
- fgf3 (fibroblast growth factor 3): (Segmentation:14-19 somites, RNA in situ)
- fgf5: (Pharyngula:Prim-5, RNA in situ) PMID:23166517; (Pharyngula:Prim-15, RNA in situ) PMID:23166517
- fgf8b: (Segmentation:10-13 somites, RNA in situ) PMID:34130286
- fgfbp3: (Pharyngula:Prim-5, RNA in situ) PMID:29551495; (Pharyngula:Prim-25, RNA in situ) PMID:29551495; 3 more
- fgfr1a: (Segmentation:20-25 somites, RNA in situ) PMID:19733072; (Pharyngula:Prim-5, RNA in situ) PMID:19733072; 4 more
- fgfr1b: (Pharyngula:Prim-5, RNA in situ) PMID:19733072; (Segmentation:20-25 somites, RNA in situ) PMID:19733072
- fgfr2: (Pharyngula:Prim-15, RNA in situ); (Segmentation:26+ somites, RNA in situ); 12 more
- fgfr3: (Segmentation:10-13 somites, RNA in situ) PMID:32641982; (Segmentation:14-19 somites, RNA in situ); 10 more
- fgfr4: (Hatching:Pec-fin, RNA in situ) PMID:23850987; (Hatching:Long-pec, RNA in situ) PMID:23850987; 1 more
- fibinb: (Segmentation:20-25 somites, RNA in situ); (Segmentation:14-19 somites, RNA in situ); 6 more
- fign: (Hatching:Long-pec, RNA in situ); (Pharyngula:Prim-25, RNA in situ); 4 more
- fignl1 (fidgetin like 1): (Pharyngula:Prim-5, RNA in situ) PMID:33069857; (Pharyngula:Prim-25, RNA in situ) PMID:29535193; 2 more
- fignl2: (Pharyngula:Prim-25, RNA in situ) PMID:33069857; (Pharyngula:Prim-5, RNA in situ) PMID:33069857; 1 more
- fkbp1ab: (Pharyngula:High-pec, RNA in situ); (Hatching:Long-pec, RNA in situ)
- fkrp (fukutin related protein): (Pharyngula:Prim-15, RNA in situ) PMID:18632251
- fktn: (Pharyngula:Prim-15, RNA in situ) PMID:18632251
- flcn: (Pharyngula:Prim-5, RNA in situ) PMID:27391801
- flrt1b: (Segmentation:26+ somites, RNA in situ); (Pharyngula:Prim-5, RNA in situ); 3 more
- flrt2: (Pharyngula:High-pec, RNA in situ); (Pharyngula:Prim-25, RNA in situ); 2 more
- flt4: (Pharyngula:Prim-5, RNA in situ) PMID:29192226; (Pharyngula:Prim-5, RNA in situ) PMID:20156556
- fmn2b: (Hatching:Long-pec, RNA in situ) PMID:34193512; (Larval:Day 4, RNA in situ) PMID:34193512
- fmnl1a: (Pharyngula:Prim-5, RNA in situ) PMID:23072729
- fmnl1b: (Pharyngula:Prim-5, RNA in situ) PMID:23072729
- fmnl2a (formin like 2a): (Pharyngula:Prim-5, RNA in situ) PMID:23072729
- fmnl2b (formin like 2b): (Pharyngula:Prim-5, RNA in situ) PMID:23072729
- fmnl3: (Pharyngula:Prim-5, RNA in situ) PMID:23072729
- fndc3a: (Pharyngula:Prim-5, RNA in situ) PMID:31527654; (Hatching:Long-pec, RNA in situ) PMID:31527654; 2 more
- fosaa: (Pharyngula:Prim-5, RNA in situ) PMID:36077499
- fosab: (Pharyngula:High-pec, RNA in situ); (Hatching:Long-pec, RNA in situ); 4 more
- fosl1b: (Hatching:Long-pec, RNA in situ) PMID:36077499
- fosl2: (Pharyngula:Prim-5, RNA in situ) PMID:36077499; (Hatching:Long-pec, RNA in situ) PMID:36077499
- foxa (forkhead box A sequence): (Segmentation:20-25 somites, RNA in situ) PMID:15647323
- foxa2: (Pharyngula:Prim-15, RNA in situ) PMID:24135485; (Pharyngula:Prim-5, RNA in situ) PMID:21115611
- foxb1a (forkhead box B1a): (Hatching:Long-pec, RNA in situ); (Pharyngula:Prim-15, RNA in situ) PMID:9683740; 17 more
- foxb1b: (Hatching:Long-pec, RNA in situ); (Pharyngula:High-pec, RNA in situ); 1 more
- foxd3: (Segmentation:10-13 somites, RNA in situ) PMID:21787765; (Larval:Protruding-mouth, RNA in situ) PMID:21965611; 2 more
- foxd7: (Larval:Day 4, RNA in situ) PMID:31917260; (Larval:Protruding-mouth, RNA in situ) PMID:31917260; 1 more
- foxg1a: (Pharyngula:Prim-5, RNA in situ) PMID:37283310
- foxl1: (Segmentation:10-13 somites, RNA in situ) PMID:16980626; (Segmentation:20-25 somites, RNA in situ) PMID:16980626; 1 more
- foxo3a: (Hatching:Long-pec, RNA in situ) PMID:20674670
- foxo3b: (Pharyngula:Prim-5, RNA in situ) PMID:21915332
- foxo4: (Larval:Day 4, RNA in situ) PMID:28154937; (Larval:Protruding-mouth, RNA in situ) PMID:28154937
- foxp1b: (Segmentation:10-13 somites, RNA in situ) PMID:17876603; (Hatching:Long-pec, RNA in situ) PMID:17876603
- foxp2: (Pharyngula:Prim-25, RNA in situ) PMID:16028276; (Pharyngula:Prim-25, RNA in situ) PMID:18950487; 3 more
- fryb: (Segmentation:14-19 somites, RNA in situ); (Pharyngula:High-pec, RNA in situ); 6 more
- fscn1a: (Pharyngula:High-pec, RNA in situ); (Pharyngula:Prim-25, RNA in situ); 2 more
- fsta: (Pharyngula:Prim-15, RNA in situ); (Pharyngula:High-pec, RNA in situ); 7 more
- fstl1a: (Pharyngula:Prim-25, RNA in situ) PMID:16890217; (Pharyngula:Prim-5, RNA in situ) PMID:16890217; 1 more
- fstl1b: (Pharyngula:Prim-5, RNA in situ) PMID:18055165; (Pharyngula:Prim-25, RNA in situ)
- fundc1: (Segmentation:20-25 somites, RNA in situ); (Pharyngula:Prim-5, RNA in situ); 1 more
- furina: (Segmentation:10-13 somites, RNA in situ) PMID:38032088; (Segmentation:14-19 somites, RNA in situ) PMID:38032088
- fus: (Pharyngula:Prim-5, RNA in situ) PMID:21829392
- fxyd6: (Pharyngula:Prim-15, RNA in situ); (Pharyngula:Prim-25, RNA in situ); 2 more
- fzd7a: (Hatching:Long-pec, RNA in situ); (Hatching:Long-pec, RNA in situ) PMID:23806211; 10 more
- fzd7b: (Segmentation:14-19 somites, RNA in situ); (Pharyngula:Prim-5, RNA in situ); 3 more
- fzd8a: (Segmentation:26+ somites, RNA in situ); (Pharyngula:Prim-5, RNA in situ); 6 more
- gabarapa: (Pharyngula:Prim-5, RNA in situ) PMID:20111057; (Larval:Protruding-mouth, RNA in situ) PMID:20111057
- gabra1: (Larval:Protruding-mouth, RNA in situ) PMID:20943912; (Larval:Protruding-mouth, RNA in situ) PMID:32205311; 3 more
- gabra2a: (Larval:Protruding-mouth, RNA in situ) PMID:29124181; (Hatching:Long-pec, RNA in situ) PMID:29124181; 1 more
- gabra3: (Pharyngula:Prim-5, RNA in situ) PMID:29702678; (Larval:Day 5, RNA in situ) PMID:33737538
- gabra4: (Pharyngula:High-pec, RNA in situ); (Hatching:Long-pec, RNA in situ); 1 more
- gabra5: (Pharyngula:Prim-5, RNA in situ) PMID:29702678
- gabrb1: (Larval:Day 5, RNA in situ) PMID:33737538
- gabrb2a: (Larval:Day 5, RNA in situ) PMID:33737538
- gabrb3: (Larval:Day 5, RNA in situ) PMID:33737538
- gabrb4 (gamma-aminobutyric acid type A receptor subunit beta4): (Larval:Day 5, RNA in situ) PMID:33737538
- gabrd: (Larval:Day 5, RNA in situ) PMID:33737538
- gabrg2: (Larval:Day 5, RNA in situ) PMID:33737538
- gabrg3: (Larval:Day 5, RNA in situ) PMID:33737538
- gabrr2a: (Larval:Day 5, RNA in situ) PMID:33737538
- gabrr3b: (Larval:Day 5, RNA in situ) PMID:33737538
- gabrz: (Larval:Day 5, RNA in situ) PMID:33737538
- gad1b: (Pharyngula:Prim-15, RNA in situ); (Pharyngula:Prim-5, RNA in situ); 16 more
- gad2: (Larval:Protruding-mouth, RNA in situ) PMID:24073233
- gadd45ga: (Pharyngula:Prim-25, RNA in situ); (Pharyngula:Prim-5, RNA in situ); 5 more
- gadd45gb.1: (Hatching:Long-pec, RNA in situ); (Pharyngula:High-pec, RNA in situ)
- gak: (Segmentation:14-19 somites, RNA in situ) PMID:20082716
- gal: (Pharyngula:Prim-15, immunohistochemistry) PMID:22522977
- galca: (Pharyngula:Prim-5, RNA in situ) PMID:24463171; (Hatching:Long-pec, RNA in situ) PMID:24463171
- galcb (galactosylceramidase b): (Hatching:Long-pec, RNA in situ) PMID:24463171; (Pharyngula:Prim-5, RNA in situ) PMID:24463171
- galnt17: (Pharyngula:Prim-5, RNA in situ) PMID:25026003; (Larval:Protruding-mouth, RNA in situ) PMID:25026003; 1 more
- galnt18a: (Hatching:Long-pec, RNA in situ) PMID:25026003
- galnt8b.1: (Hatching:Long-pec, RNA in situ) PMID:25026003
- galnt9: (Hatching:Long-pec, RNA in situ) PMID:25026003; (Pharyngula:Prim-5, RNA in situ) PMID:25026003; 1 more
- galr2b: (Larval:Protruding-mouth, RNA in situ) PMID:27315774
- gap43: (Pharyngula:Prim-5, RNA in situ) PMID:18599366; (Pharyngula:Prim-5, RNA in situ); 9 more
- gapdhs (glyceraldehyde-3-phosphate dehydrogenase, spermatogenic): (Pharyngula:Prim-5, RNA in situ); (Segmentation:20-25 somites, RNA in situ); 6 more
- gars1 (glycyl-tRNA synthetase 1): (Pharyngula:Prim-5, RNA in situ) PMID:34872004; (Larval:Protruding-mouth, RNA in situ) PMID:34872004; 2 more
- gas2l3: (Segmentation:20-25 somites, RNA in situ) PMID:25131197; (Segmentation:14-19 somites, RNA in situ) PMID:25131197; 1 more
- gas6: (Segmentation:14-19 somites, RNA in situ); (Segmentation:26+ somites, RNA in situ); 6 more
- gas7a: (Pharyngula:Prim-5, RNA in situ) PMID:23086717; (Hatching:Long-pec, RNA in situ) PMID:23086717; 1 more
- gata2a: (Pharyngula:Prim-25, RNA in situ); (Pharyngula:Prim-5, RNA in situ); 6 more
- gata2b: (Pharyngula:Prim-25, RNA in situ); (Pharyngula:Prim-15, RNA in situ); 5 more
- gata3: (Pharyngula:Prim-25, RNA in situ); (Pharyngula:Prim-5, RNA in situ); 7 more
- gbx1: (Hatching:Long-pec, RNA in situ); (Segmentation:26+ somites, RNA in situ); 9 more
- gbx2 (gastrulation brain homeobox 2): (Pharyngula:Prim-5, RNA in situ) PMID:32439756; (Segmentation:26+ somites, RNA in situ) PMID:29548943
- gdf11: (Hatching:Long-pec, RNA in situ) PMID:34113007
- gdnfa: (Adult, immunohistochemistry) PMID:18072082
- gfap: (Larval:Protruding-mouth, immunohistochemistry) PMID:38235293; (Pharyngula:Prim-25, immunohistochemistry) PMID:20806318; 14 more
- gfod1: (Larval:Day 5, RNA in situ) PMID:32197942; (Segmentation:14-19 somites, RNA in situ) PMID:32197942; 5 more
- gfod2 (Gfo/Idh/MocA-like oxidoreductase domain containing 2): (Hatching:Long-pec, RNA in situ) PMID:32197942; (Pharyngula:Prim-5, RNA in situ) PMID:32197942; 1 more
- gfra1a: (Hatching:Long-pec, RNA in situ) PMID:14660438
- gfra1b: (Hatching:Long-pec, RNA in situ) PMID:14660438
- gfra2a: (Hatching:Long-pec, RNA in situ) PMID:14660438
- ghra: (Pharyngula:Prim-15, RNA in situ) PMID:20230916
- ghrb (growth hormone receptor b): (Pharyngula:Prim-15, RNA in situ) PMID:20230916
- gigyf2: (Pharyngula:Prim-5, RNA in situ) PMID:20060621; (Hatching:Long-pec, RNA in situ) PMID:20060621
- gins3 (GINS complex subunit 3): (Pharyngula:Prim-5, RNA in situ); (Segmentation:20-25 somites, RNA in situ); 3 more
- gipc2: (Pharyngula:Prim-15, RNA in situ); (Pharyngula:Prim-25, RNA in situ)
- gja1b: (Larval:Protruding-mouth, RNA in situ) PMID:15649473; (Larval:Protruding-mouth, RNA in situ) PMID:20020200; 1 more
- gjc4b: (Pharyngula:High-pec, RNA in situ); (Hatching:Long-pec, RNA in situ); 2 more
- glceb (glucuronic acid epimerase b): (Segmentation:14-19 somites, RNA in situ) PMID:17195182; (Hatching:Long-pec, RNA in situ) PMID:17195182; 2 more
- gli1: (Pharyngula:Prim-25, RNA in situ) PMID:12620981; (Pharyngula:Prim-15, RNA in situ) PMID:12620981; 5 more
- gli2a (GLI family zinc finger 2a): (Pharyngula:Prim-5, RNA in situ) PMID:15614761; (Pharyngula:Prim-5, RNA in situ) PMID:20122919
- gli2b: (Hatching:Long-pec, RNA in situ) PMID:15614761; (Pharyngula:Prim-15, RNA in situ) PMID:15614761
- gli3: (Pharyngula:High-pec, RNA in situ) PMID:15617692
- glra1: (Larval:Day 5, RNA in situ) PMID:30323738; (Hatching:Long-pec, RNA in situ) PMID:30323738; 2 more
- glra2: (Pharyngula:Prim-5, RNA in situ) PMID:26370147; (Larval:Day 5, RNA in situ) PMID:30323738; 1 more
- glra3: (Larval:Day 5, RNA in situ) PMID:30323738; (Hatching:Long-pec, RNA in situ) PMID:30323738
- glra4a (glycine receptor, alpha 4a): (Pharyngula:High-pec, RNA in situ); (Pharyngula:Prim-15, RNA in situ); 7 more
- glra4b: (Hatching:Long-pec, RNA in situ) PMID:30323738; (Larval:Day 5, RNA in situ) PMID:30323738
- glrba: (Hatching:Long-pec, RNA in situ) PMID:30323738; (Larval:Day 5, RNA in situ) PMID:30323738
